EPG5 (Homo sapiens): relations recorded in curated interaction databases

EPG5 interacts with AGR2 (BioGRID) [PMID 30575818]; APEX1 (BioGRID) [PMID 28986522]; ATF7IP (IntAct) [PMID 15231748]; BTNL9 (BioGRID) [PMID 33961781]; CREBBP (BioGRID) [PMID 32238831]; EDEM1 (BioGRID) [PMID 32423001]; MAP1LC3A (BioGRID) [PMID 30931944]; RIGI (BioGRID) [PMID 32513696]; USP8 (BioGRID) [PMID 30931944]; VIRMA (BioGRID) [PMID 29507755].